AIRE
Homo sapiens, Enrichr library Enrichr Submissions TF-Gene Coocurrence

Set type: genes that most often occur with a transcription factor in gene lists submitted by users
Resource: http://amp.pharm.mssm.edu/Enrichr

Genes (299):
SOCS3, IL2RA, GDF15, F2R, NANOG, SMAD3, GABPB2, KLF6, ICOSLG, DNMT3B, BACH2, CADPS2, SLC4A5, CDC37, DDC, FOS, BASP1, EPRS1, FOXO1, CAMP, APP, BCL3, DNMT3L, STAT1, LILRB3,
IRF8, FAS, STAT5A, GPX4, NOTCH1, IRF5, S100A10, SLC16A3, KLF2, HCK, PDE4C, SLC44A4, TNFRSF14, LEF1, CCR6, VSIG2, LMNA, NDRG1, AURKB, HSD17B14, ADA, ANXA1, ICAM1, ANXA2, IL6ST,
PDGFB, TNC, CD82, LGALS9, GADD45B, TMEM17, S100A9, LAIR1, PLAU, NR5A1, FKBP5, FADS1, TRPM2, ZMIZ1, PSAP, ID2, PFKP, FANCA, EFNA2, SEMA3E, MX1, RORC, MIF, AHR, HNF4A,
S100A6, STAT3, PMEL, LAPTM5, LILRB1, NOS2, CDKN1A, CD79B, MYO1F, CD40, MELTF, HIF3A, MRPS12, SLC44A2, ASS1, IRF7, OSER1, PRXL2A, IKZF1, ITGB2, NFKB2, VIM, CXCR4, JUN, MMP9,
BCL6, CACNA1S, MYB, TINAGL1, SULT1A1, SAT1, EPAS1, CCN2, DNMT1, TCAF1, IRF1, TNFAIP3, DAPP1, FLNC, RPL7L1, SOX2, MT2A, CEBPA, CCND2, ITGAL, DDIT4, MAP3K8, DUSP1, ADM, LFNG,
TAP1, GBP2, AKR1D1, DNAJC28, LIF, NCOA3, CD74, IFITM3, HACD4, PPARG, H19, ABCA1, PRDM1, TXNIP, NUCB1, LOXL2, PTGER4, TGFBI, STMN3, IL1R2, CFTR, GATA3, COL2A1, FKTN, LSP1,
SOAT2, PAX5, ERAP2, CSTB, RPL3, DLC1, TNF, CDH3, NUPR1, FOXA1, CD244, CCL5, CD48, POU5F1, DPP4, PFKFB3, HOOK1, TRAF3, COL18A1, LTB, PRG2, KLF4, CCL2, SMAD7, CDAN1,
COLEC11, ERBB2, INPP5D, PTGS2, HSPB1, HLADRA, NR5A2, GJC1, STAT2, PDPK1, HOOK2, IFNGR2, IRF4, VDR, TYK2, CAVIN1, PPP1R15A, XTBD1, SHCBP1, BCL11A, IFITM1, RXRA, FCGR2B, ATF3, HLADQB1,
PRKCSH, LITAF, COL1A1, ALPP, LGALS3, EGR2, AHRR, TNFSF14, RGS18, LEP, CD44, PHGDH, ATF4, PDLIM4, JUND, NFKBIA, EGR1, SLC25A51, S100A8, HSD17B7, CCND1, KLF5, POLR1G, PTPN22, IGFBP3,
DPYSL2, DMC1, SLC11A1, IL18, DDR2, ENO1, PNPT1, BHLHE40, PLAUR, SGK1, ACTA2, PXDN, NFKB1, TFRC, DNPEP, KCNH6, S100A4, XBP1, B2M, CREB1, ARHGDIB, PTP4A3, CD68, CEBPD, CXCL2,
UPP1, GBX2, TCEA3, ANKRD33B, AHNAK, ZFP36L1, CDH1, HSPD1, CXCL10, SOCS1, ACHE, IL10, NRXN2, CACNA1A, TNFRSF9, EEF1A2, NFIL3, SLC16A12, SPP1, ITIH5, PITX1, BIRC3, PRNP, HECA, MRTFA,
CEBPB, PFKL, GNAS, RUNX1, STAT4, ACTB, CD6, CCND3, IL18R1, MSC, CELSR1, KCNH4, PPA2, MYC, PRKCB, PSMB9, SOX4, JUNB, PSMB8, FOSL2, TIMP1, ANK1, ZNF486, LGALS1
